BNC1 (basonuclin zinc finger protein 1)
Homo sapiens, DoRothEA, low-confidence levels D and E

Confidence scale: A (highest, curated) to E (lowest, predicted from motifs or co-expression)

Confidence E, positive mode of regulation (258):
A2ML1, AAMDC, ABCA12, ABTB3, ADGRF4, ADGRG6, ADORA2B, AKR1B10, ALDH1A2, ALOX15, ANKEF1, ANO9, ANXA8, ANXA8L1, AP1M2, AQP3, ARAP2, ARHGEF5, ARL4D, ASTN1, ATRNL1, BCHE, BDKRB1, BICD2, BICDL1,
C19orf33, C1orf74, C1QL1, CA9, CACNG4, CALB2, CBLN2, CDH1, CDH3, CERS3, CGN, CKAP2, CKMT1A, CKMT1B, CLCA2, CLDN1, CMKLR2, CNTNAP2, COL17A1, CPA4, CPXM1, CRB2, CRB3, CRCT1, CTSE,
CTSV, CXCL16, CXCL17, CYP4F3, DAW1, DLGAP2, DPP10, DSC2, DSC3, DSG3, DSP, DUOX1, DUOXA1, DUSP7, EDARADD, EFEMP1, EFNA5, EFNB3, EPGN, EPHX3, EPS8L1, ESRP2, EVPL, F11R, F12,
FAM110C, FAM153B, FAM153CP, FAM167A, FAT2, FERMT1, FGFBP1, FGFR3, FLRT3, FOXN1, FRAS1, GABRB2, GALNT14, GALNT9, GATA5, GJA1, GJB2, GJB3, GJB5, GJB6, GPR87, GPRIN2, GRB7, GRHL1, GRHL3,
GSDMC, HAS3, HP, IGSF3, IGSF9, IL18, IL1R1, IPPK, ITGB6, ITLN1, KCTD1, KLK10, KLK11, KLK5, KLK7, KLK8, KRT14, KRT16, KRT19, KRT33A, KRT5, KRT6A, KRT6C, KRT7, KRT8,
LAMB3, LGALS7B, LOXHD1, LPAR5, LRP2, LRRN4, LTB4R, LY6D, LYPD3, MAB21L4, MAL2, MAP7, MAPK6, MAST4, MCTP2, MLXIPL, MPZL1, MPZL2, MREG, MSI1, MSLN, MST1R, MUC16, MYRF, NDFIP2,
NECTIN1, NELL2, NHERF4, NIPAL1, NIPAL4, NMU, NOD2, NTNG1, OSBPL3, P2RY2, P3H2, PABPC1, PDPN, PDZK1IP1, PGM2, PKHD1L1, PKP1, PLBD1, PLEK2, POF1B, PPP2R2C, PPP4R1, PRG4, PROCR, PRR15,
PRR15L, PRR9, PRRG4, PTBP3, PTGS1, PTK7, PTPRH, PTPRQ, PTTG1, PWWP3B, RAB38, RAET1E, RBP4, RCAN3, RFLNA, RHPN2, RIPK4, RNF19B, RPRM, RSPO1, RTKN2, S100A14, S100A2, SACK1A, SACK1B,
SACK1C, SACK1H, SDR42E1, SEC14L6, SERPINB13, SERPINB3, SERPINB4, SERPINB5, SERPINB7, SFN, SGPP2, SH3GL3, SLC10A6, SLC12A8, SLC28A3, SLPI, SMTNL2, SOWAHC, SPINT1, SPRR1A, SPRR1B, SPRR2D, SPRR2F, SPTBN2, SYT4,
TCEAL6, TCERG1L, TFAP2C, TFPI2, TGM1, TIAM1, TIMD4, TMEM151A, TMEM154, TMEM40, TMPRSS11D, TMPRSS11F, TMPRSS3, TMPRSS4, TNFSF9, TNS4, TP63, TPD52L1, TRIM29, TTC22, UPK1B, UPK3B, USP43, WNK4, WNT10A,
WNT5A, WNT7B, WT1, WWC1, XDH, ZDHHC13, ZNF185, ZNF750
